urate transmembrane transporter activity
Aspergillus nidulans FGSC A4, Gene Ontology annotations

Enables the transfer of urate from one side of a membrane to the other. Urate is the anion of uric acid, 2,6,8-trioxypurine, the end product of purine metabolism in certain mammals and the main excretory product in uricotelic animals.

Identifier: GO:0015143
Synonyms: uric acid transmembrane transporter activity
Parent terms: is a salt transmembrane transporter activity
Aspect: molecular function
Evidence codes: IDA direct assay

Genes annotated directly (1):
- uapA: enables, IDA PMID:16096268; IDA PMID:16923727; IDA PMID:20002879
